Transcription factor: HEYL (hes related family bHLH transcription factor with YRPW motif like)
Species: Homo sapiens
Database: ChEA3 tissue library, cervix
Content: genes co-expressed with the factor in samples of this tissue

Co-expressed genes (300):
IGHV3-66, GFRA2, IGHV4-28, IGKV1-33, CTSG, RP11-231C18.3, IGKV3-11, IGHG2, PRDX3P4, ADAMTS9, ROBO4, IGHJ3, VWF, IGKV1-5, GJA4, PLVAP, IGKV1-27, NEURL1B, LSP1, KCNA5, IGKV2D-29, IGLC3, IGLV2-8, IGKV2-40, IGLL5,
FAM30B, RPL32P1, IGKV1-16, IGHG4, IGKV1-17, TPSD1, IGLC1, IGKV2-28, IGKV3-20, C11orf96, IGHV3-71, BHLHE22, BPIFB1, IGHJ4, GJB1, LY6D, IGHJ2, IGLJ3, PLA2G4F, IGKV3-15, SLC6A1, IGKV2-24, IGLJ2, MYH11, KRT13,
DUOX1, IGKV1-8, KRT6C, WSCD2, IGHV3-72, IGHV1OR15-9, IGKC, AQP1, BASP1P1, STAB1, TRH, GPR15, MUC5AC, NOS3, IGHJ5, IGHG1, AKR1E2, IGKV2-30, IGKV1-12, SPARCL1, ACVRL1, IGKV3D-15, IGHV4-55, LTF, FLT4,
IGHV3-74, AC018755.18, IGLV2-14, IGHV3-13, IGKV6D-21, HNRNPA1P29, SPRR1A, TGFB3, ATP13A4, EFS, SCNN1B, TAFA5, BRD7P1, PGR, IGKV1D-8, IGHV3-63, ESAM, KLK12, IGHG3, IGKV1-9, LRRC4B, IGLV2-23, SLC28A3, FUT3, ABO,
FDPSP7, IGHA2, IGHV3-62, IGLV1-51, NRXN2, PPP1R16B, VWA1, SLIT3, IGLV5-45, TNFRSF14, LMCD1, WFDC2, MUC6, RGS6, KCNIP1, SELP, TMEM132C, LLNLF-176F2.1, IGLV3-19, IGHV4-39, IGLV1-36, IGHV3-23, PI16, IGHV1-67, DIP2C-AS1,
IGKV2D-24, RAB43, DOC2B, HLA-E, IGLV3-21, SLC5A8, PLA2G2A, TRPV5, NDRG2, CYP4B1, ECSCR, APOD, TMPRSS11A, OR52U1P, LCN6, IGHV3-21, SUN2, ITGAL, ACTG2, IGHJ1, IGLC2, GPR174, FREM1, IGKV1D-43, PTGDS,
RP11-231N9.1, TRBV7-6, CARD11, LGALS9, PLA2G4E, IGHV3-7, IGHV5-51, PIGR, IGLV3-10, IGHV3-6, IGHV3-75, IGKV6-21, ST6GALNAC6, CH17-60O17.7, IGLV9-49, CERS3, IGKV2D-28, GIMAP1-GIMAP5, RHCG, SFRP4, ITGA9, ADAMTS17, ACKR1, SMURF1, IGKV3D-11,
SOD3, TRBV29-1, IGF2, IGDCC4, EFHD1, CLEC14A, C1QC, ABHD11, SERPINA3, BCR, IGHV1-69-2, TRBV6-5, TIE1, CARINH, GASK1A, TRAJ7, SORBS1, ACAN, TNXB, HBA2, RP11-548K12.8, IGKV1D-39, IGKV3-7, LRRC32, TRBV7-2,
CLCA4, SCGB3A1, IGHV2-5, ELN, OVOL1, CHFR, CACNA1C, LGI4, LAMA2, COL18A1, IGLV7-43, CICP14, IGHV3-33, KRT78, IGLV2-11, WDFY4, PLLP, IGHV3-49, SLC25A47P1, CCL14, ADCY5, IGHV4-59, CLEC3B, ARHGEF19, IGKV1-6,
KRT18P57, FCGBP, KLK13, GJB4, ADGRF5, CTNNBIP1, H3C11, IGHV3-15, SH3BP1, MUC21, XAGE1A, IGLV1-40, IGHV3-48, STARD5, DBH, DNM1P51, AC007327.6, IGKV4-1, CACNA1G, GPR78, PPEF2, ZBTB16, LLNLF-173C4.2, H2BC6, IGHV4-34,
IGKV3D-20, TMEM256P1, MUC5B, IGHV1-24, APLNR, GRAP2, TPSAB1, KRT4, OPCML, CTD-2007N20.1, RP11-428I12.1, CD5, SLC5A1, FHL5, IGHJ6, NOTCH3, TRBV20-1, IGKV1D-13, ILK, DES, TRAV8-3, GPR15LG, TFF3, ALDH3B2, RP1-37N7.6,
ETNK2, AC233755.1, CASZ1, ADAMTS2, NOS2, CILP, ABHD16A, DNMBP, PRSS44P, IGHV3OR16-9, PROM1, IGHV1-3, TRPV2, AF011889.5, IGLV4-60, ZNF275, ADAMTS19, IGKJ5, XYLT1, IGKJ3, ITGA8, TRAJ29, KAZN, HOXB3, SEMA6A
